cardiac muscle hypertrophy (GO:0003300)
Homo sapiens, miEAA, GO Annotations indirect mature

microRNAs (16):
- hsa-let-7c-5p
- hsa-miR-103a-2-5p
- hsa-miR-144-3p
- hsa-miR-17-5p
- hsa-miR-197-5p
- hsa-miR-25-3p
- hsa-miR-26a-5p
- hsa-miR-3132
- hsa-miR-335-5p
- hsa-miR-4650-3p
- hsa-miR-4659a-3p
- hsa-miR-4659b-3p
- hsa-miR-569
- hsa-miR-6755-5p
- hsa-miR-6804-5p
- hsa-miR-6875-3p
